# abnormal gubernaculum morphology

Organism: Mus musculus
Source: Mouse Genome Informatics, Mammalian Phenotype annotations of single-gene genotypes

any structural anomaly of the genitoinguinal ligaments that, in the male, connect the fetal testis to the developing scrotum, and, in the female, connect the ovaries to the uterus

Genes whose perturbation gives this phenotype (4):
- crsp (cryptorchidism with white spotting, deletion region): crsp/crsp PMID:11353515
- Hoxa10 (homeobox A10): Hoxa10<tm1Rilm>/Hoxa10<tm1Rilm> PMID:7700356; Hoxa10<tm1Ipc>/Hoxa10<tm1Ipc> PMID:7667266
- Insl3 (insulin-like 3): Insl3<tm1Par>/Insl3<tm1Par> PMID:10391220; Insl3<tm1Par>/Insl3<+> PMID:10391220; Insl3<tm1Imad>/Insl3<tm1Imad> PMID:10319319
- Rxfp2 (relaxin/insulin-like family peptide receptor 2): Rxfp2<tm1Aia>/Rxfp2<tm1Aia> PMID:12217959

Identifier: MP:0005149
Synonyms: abnormal caudal suspensory ligament morphology
Parent terms: is a abnormal reproductive system morphology; is a abnormal ligament morphology
